Organism: Homo sapiens
Source: BloodGen3 blood transcription modules
Method: co-expression across 16 blood transcriptome conditions

Genes (116):
- RCL1 (RNA terminal phosphate cyclase like 1)
- COA4 (cytochrome c oxidase assembly factor 4 homolog)
- PPIL1 (peptidylprolyl isomerase like 1)
- IDH3A (isocitrate dehydrogenase (NAD(+)) 3 catalytic subunit alpha)
- FARSA (phenylalanyl-tRNA synthetase subunit alpha)
- BYSL (bystin like)
- TCF3 (transcription factor 3)
- NBPF14 (NBPF member 14)
- PFKM (phosphofructokinase, muscle)
- METTL1 (methyltransferase 1, tRNA methylguanosine)
- ZNF831 (zinc finger protein 831)
- PHC1 (polyhomeotic homolog 1)
- MADD (MAP kinase activating death domain)
- COMTD1 (catechol-O-methyltransferase domain containing 1)
- ENDOG (endonuclease G)
- ZC3H8 (zinc finger CCCH-type containing 8)
- ELP4 (elongator acetyltransferase complex subunit 4)
- NUP62 (nucleoporin 62)
- MAPKAPK5 (MAPK activated protein kinase 5)
- LRRC37A4P (leucine rich repeat containing 37 member A4, pseudogene)
- SFMBT1 (Scm like with four mbt domains 1)
- ZBTB5 (zinc finger and BTB domain containing 5)
- SEH1L (SEH1 like nucleoporin)
- LANCL2 (LanC like glutathione S-transferase 2)
- CAPN10 (calpain 10)
- ZNF618 (zinc finger protein 618)
- NOB1 (NIN1 (RPN12) binding protein 1 homolog)
- AIRIM (AFG2 interacting ribosome maturation factor)
- RUFY3 (RUN and FYVE domain containing 3)
- PALB2 (partner and localizer of BRCA2)
- CMSS1 (cms1 ribosomal small subunit homolog)
- CACTIN (cactin, spliceosome C complex subunit)
- TUT1 (terminal uridylyl transferase 1, U6 snRNA-specific)
- ACAD10 (acyl-CoA dehydrogenase family member 10)
- NUP54 (nucleoporin 54)
- DFFA (DNA fragmentation factor subunit alpha)
- RPRD2 (regulation of nuclear pre-mRNA domain containing 2)
- IFT38 (intraflagellar transport 38)
- POLA1 (DNA polymerase alpha 1, catalytic subunit)
- ZNF74 (zinc finger protein 74)
- SYMPK (symplekin scaffold protein)
- ANKRD27 (ankyrin repeat domain 27)
- RPL39L (ribosomal protein L39 like)
- DCTD (dCMP deaminase)
- GATA3 (GATA binding protein 3)
- IPO9 (importin 9)
- DRG2 (developmentally regulated GTP binding protein 2)
- GID4 (GID complex subunit 4 homolog)
- LIMA1 (LIM domain and actin binding 1)
- FAM30A (family with sequence similarity 30 member A)
- PNKD (PNKD metallo-beta-lactamase domain containing)
- PMS2P5 (PMS1 homolog 2, mismatch repair system component pseudogene 5)
- PRKAB2 (protein kinase AMP-activated non-catalytic subunit beta 2)
- EEF1AKMT1 (EEF1A lysine methyltransferase 1)
- TCERG1 (transcription elongation regulator 1)
- HS.40289
- HS.430851
- HS.508889
- HS.556082
- NOLC1 (nucleolar and coiled-body phosphoprotein 1)
- MIB1 (MIB E3 ubiquitin protein ligase 1)
- TCTN3 (tectonic family member 3)
- UQCR11 (ubiquinol-cytochrome c reductase, complex III subunit XI)
- CDCA4 (cell division cycle associated 4)
- SMYD4 (SET and MYND domain containing 4)
- TPP2 (tripeptidyl peptidase 2)
- GNB1L (G protein subunit beta 1 like)
- WRAP53 (WD repeat containing antisense to TP53)
- CCDC127 (coiled-coil domain containing 127)
- ZCCHC3 (zinc finger CCHC-type containing 3)
- INTS6L (integrator complex subunit 6 like)
- ALG9 (ALG9 alpha-1,2-mannosyltransferase)
- NMT1 (N-myristoyltransferase 1)
- LOC90120
- MARS2 (methionyl-tRNA synthetase 2, mitochondrial)
- ATXN10 (ataxin 10)
- GAMT (guanidinoacetate N-methyltransferase)
- TSLIG1 (tRNA splicing ligase complex subunit 1)
- LIG3 (DNA ligase 3)
- ZBTB25 (zinc finger and BTB domain containing 25)
- SHQ1 (SHQ1, H/ACA ribonucleoprotein assembly factor)
- WDR33 (WD repeat domain 33)
- TRAF1 (TNF receptor associated factor 1)
- FBXW9 (F-box and WD repeat domain containing 9)
- SLC25A4 (solute carrier family 25 member 4)
- FAM114A2 (family with sequence similarity 114 member A2)
- TCEAL1 (transcription elongation factor A like 1)
- USP11 (ubiquitin specific peptidase 11)
- WDR83 (WD repeat domain 83)
- BCAP29 (B cell receptor associated protein 29)
- PDIA4 (protein disulfide isomerase family A member 4)
- DYNC2I1 (dynein 2 intermediate chain 1)
- FASTK (Fas activated serine/threonine kinase)
- HDHD3 (haloacid dehalogenase like hydrolase domain containing 3)
- INPP5B (inositol polyphosphate-5-phosphatase B)
- LOC729985
- EIF1AX (eukaryotic translation initiation factor 1A X-linked)
- EXOC2 (exocyst complex component 2)
- LOC653071 (ankyrin repeat domain 57 pseudogene)
- XPO5 (exportin 5)
- NAA25 (N-alpha-acetyltransferase 25, NatB auxiliary subunit)
- CALHM2 (calcium homeostasis modulator family member 2)
- BORCS6 (BLOC-1 related complex subunit 6)
- CEP41 (centrosomal protein 41)
- MBIP (MAP3K12 binding inhibitory protein 1)
- SMC2 (structural maintenance of chromosomes 2)
- ELP5 (elongator acetyltransferase complex subunit 5)
- FMO4 (flavin containing dimethylaniline monoxygenase 4)
- RNASEH2A (ribonuclease H2 subunit A)
- DDX31 (DEAD-box helicase 31)
- NCAPD3 (non-SMC condensin II complex subunit D3)
- PSMG3 (proteasome assembly chaperone 3)
- TMEM94 (transmembrane protein 94)
- SNX25 (sorting nexin 25)
- ZCWPW1 (zinc finger CW-type and PWWP domain containing 1)
- OTUD6B (OTU deubiquitinase 6B)

Module: M16.7
Module aggregate: A2
